# GOMF_PROTEIN_DISULFIDE_ISOMERASE_ACTIVITY

Organism: Mus musculus
Source: MSigDB 2026.2.Mm, GO molecular function

protein disulfide isomerase activity

Members (19):
- Creld1 (cysteine-rich with EGF-like domains 1)
- Creld2 (cysteine-rich with EGF-like domains 2)
- Enox1 (ecto-NOX disulfide-thiol exchanger 1)
- Erp44 (endoplasmic reticulum protein 44)
- Gpx7 (glutathione peroxidase 7)
- Gpx8 (glutathione peroxidase 8 (putative))
- Itgb3 (integrin beta 3)
- P4hb (prolyl 4-hydroxylase, beta polypeptide)
- Pdia2 (protein disulfide isomerase associated 2)
- Pdia3 (protein disulfide isomerase associated 3)
- Pdia4 (protein disulfide isomerase associated 4)
- Pdia5 (protein disulfide isomerase associated 5)
- Pdia6 (protein disulfide isomerase associated 6)
- Pdilt (protein disulfide isomerase-like, testis expressed)
- Qsox1 (quiescin Q6 sulfhydryl oxidase 1)
- Tmx1 (thioredoxin-related transmembrane protein 1)
- Tmx3 (thioredoxin-related transmembrane protein 3)
- Txndc2 (thioredoxin domain containing 2 (spermatozoa))
- Txndc5 (thioredoxin domain containing 5)

Exact source: GO:0003756
